GO term: respiratory electron transport chain
Species: Drosophila melanogaster
Database: Gene Ontology annotations
Description: A process in which a series of electron carriers operate together to transfer electrons from donors such as NADH and FADH2 to any of several different terminal electron acceptors to generate a transmembrane electrochemical gradient.
Identifier: GO:0022904
Synonyms: electron transfer
Parent terms: is a electron transport chain; part of cellular respiration
Child terms with annotated genes: aerobic electron transport chain (97); ATP synthesis coupled electron transport (98)
Aspect: biological process
Evidence codes: IBA biological aspect of ancestor; IEA electronic annotation; ISS sequence or structural similarity

Genes annotated directly (4):
- Etf-QO (Electron transfer flavoprotein-ubiquinone oxidoreductase): involved in, IEA
- mt:CoIII (mitochondrial Cytochrome c oxidase subunit III): involved in, IEA
- ND-13B (NADH dehydrogenase (ubiquinone) 13 kDa B subunit): involved in, IEA; ISS; IBA
- mt:Cyt-b (mitochondrial Cytochrome b): involved in, IEA

Genes annotated directly: involved in, IBA (4):
ND-18 SdhBL SdhB mt:CoI

Genes annotated directly: involved in, ISS (4):
- ND-13A (NADH dehydrogenase (ubiquinone) 13 kDa A subunit)
- SdhA (Succinate dehydrogenase, subunit A (flavoprotein))
- SdhAL (Succinate dehydrogenase, subunit A (flavoprotein)-like)
- NP15.6 (NP15.6)

Further genes annotated to more specific terms (87):
CG12895, CG14757, CG40472, COX4, COX4L, COX5A, COX5B, COX5BL, COX6AL, COX6AL2, COX6B, COX6CL, COX7A, COX7AL, COX7AL2, COX7B, COX7C, COX7CL, COX8, cype, Cyt-c-d, Cyt-c-p, Cyt-c1, Cyt-c1L, DJ-1alpha,
levy, mt:CoII, mt:ND1, mt:ND2, mt:ND3, mt:ND4, mt:ND4L, mt:ND5, mt:ND6, ND-15, ND-19, ND-20, ND-20L, ND-23, ND-24, ND-24L, ND-30, ND-39, ND-42, ND-49, ND-49L, ND-51, ND-51L1, ND-51L2, ND-75,
ND-ACP, ND-AGGG, ND-ASHI, ND-B12, ND-B14, ND-B14.5A, ND-B14.5AL, ND-B14.5B, ND-B14.7, ND-B15, ND-B16.6, ND-B17, ND-B17.2, ND-B18, ND-B22, ND-B8, ND-MLRQ, ND-MNLL, ND-MWFE, ND-PDSW, ND-SGDH, NdufA3, NdufV3, ox, RFeSP,
SdhC, SdhCL, SdhD, UQCR-11, UQCR-11L, UQCR-14, UQCR-14L, UQCR-6.4, UQCR-6.4L, UQCR-C1, UQCR-C2, UQCR-Q
